# PMC3369932-pgen.1002751.s017.pdf-0-E2F2 E2F2

Organism: Homo sapiens
Source: Enrichr library Rummagene transcription factors
Set type: gene sets mined from supplementary tables of open-access papers
Resource: https://rummagene.com/

Genes (13):
U2SURP, ARHGAP26, TMEM50B, ZFP91, LPGAT1, SLC30A7, OTUD4, SOX4, PDE3B, ACBD5, EEA1, RYBP, SRPK2

Study: PMC3369932
